Organism: Mus musculus
Source: Alliance of Genome Resources disease annotations
Evidence codes: IEA electronic annotation

Associated genes (5):
- H2-Ab1 (histocompatibility 2, class II antigen A, beta 1): implicated via orthology, IEA based on HLA-DQB1 (Hsa)
- H2-Eb1 (histocompatibility 2, class II antigen E beta): implicated via orthology, IEA based on HLA-DRB1 (Hsa)
- H2-Eb2 (histocompatibility 2, class II antigen E beta2): implicated via orthology, IEA based on HLA-DRB1 (Hsa)
- Il2 (interleukin 2): marker via orthology, IEA based on IL2 (Hsa)
- Tnf (tumor necrosis factor): marker via orthology, IEA based on TNF (Hsa)

Disease: amebiasis
A parasitic protozoa infectious disease that involves infection caused by the amoeba Entamoeba histolytica. Amebic invasion of the intestinal lining causes dysentery, colitis or diarrhea. The infection can also spread through the blood to the liver and, rarely, to the lungs, brain or other organs.
Identifier: DOID:9181
Synonyms: amebiases; amebic abscess; Ameboma; amebomas; amoebiases; amoebiasis
Parent terms: is a parasitic protozoa infectious disease
